GO term: regulation of mitochondrial translation
Species: Gallus gallus
Database: Gene Ontology annotations
Description: Any process that modulates the frequency, rate or extent of the chemical reactions and pathways resulting in the formation of proteins by the translation of mRNA in a mitochondrion.
Identifier: GO:0070129
Synonyms: regulation of mitochondrial protein anabolism; regulation of mitochondrial protein biosynthesis; regulation of mitochondrial protein formation; regulation of mitochondrial protein synthesis
Parent terms: is a regulation of translation; is a regulation of mitochondrial gene expression
Regulates: regulates mitochondrial translation
Child terms with annotated genes: negative regulation of mitochondrial translation (1); positive regulation of mitochondrial translation (9)
Aspect: biological process
Evidence codes: IBA biological aspect of ancestor; IEA electronic annotation

Genes annotated directly (1):
- LRPPRC (leucine rich pentatricopeptide repeat containing): involved in, IBA

Genes annotated directly: involved in, IEA (4):
- MTG1 (mitochondrial ribosome associated GTPase 1)
- MTG2 (mitochondrial ribosome associated GTPase 2)
- NSUN3 (NOP2/Sun RNA methyltransferase family member 3)
- ALKBH1 (alkB homolog 1, histone H2A dioxygenase)

Further genes annotated to more specific terms (10):
A0A8V0X0N6 SLC6A6 NFAT5 RPUSD3 RPUSD4 MPV17L2 MALSU1 FASTKD3 COA3 TRUB2
